GO term: molybdopterin-synthase adenylyltransferase activity
Species: Canis lupus familiaris
Database: Gene Ontology annotations
Description: Catalysis of the reaction: ATP [molybdopterin-synthase sulfur-carrier protein]-Gly-Gly = diphosphate [molybdopterin-synthase sulfur-carrier protein]-Gly-Gly-AMP.
Identifier: GO:0061605
Parent terms: is a adenylyltransferase activity
Aspect: molecular function
Evidence codes: IEA electronic annotation

Genes annotated directly (1):
- MOCS3 (molybdenum cofactor synthesis 3): enables, IEA
